Organism: Homo sapiens
Source: ChEA3 tissue library, hematopoietic
Content: genes co-expressed with the factor in samples of this tissue

Co-expressed genes (300):
RP11-310E22.6, TRGJ1, TRGJ2, RP11-107K17.2, RP11-690C23.3, GPHN, EDRF1, ZNF862, RP11-368P15.2, AC005077.5, RP5-998G20.1, AC133965.1, CTC-359D24.3, RPS15AP7, RP11-544O24.2, LARP1BP1, SNRPGP16, RP1-7G5.5, KCNH3, FDPSP3, CALML4, EXOC8, REV1, SV2A, PIGX,
CATSPERE, NCAPG2, ILDR1, TATDN1P1, AC254944.1, CTBP2P3, ZNF736P11Y, CCDC181, GLCCI1, RAB5CP1, INSR, GPR180, PTP4A1P6, MTCO3P21, METTL21EP, AC138517.6, KANSL3, ADGRF5P1, RP11-266L9.1, ZC3HAV1L, ADH1C, PDRG1, NPM1P36, GATAD1, SETP20,
NPSR1, ZNF680, BTRC, ZBED6, SNAPC5P1, P2RY6, ZC3H11A, RP11-1016B18.1, DNAH10, MTMR9, TMEM68, AP005901.1, ZNG1E, GALNT3, DENND2C, SASS6, AC025335.1, FBXO11, SLC2A11, GARNL3, ZFYVE16, CTB-20D2.1, GALNT16, METTL15, QTGAL,
AGXT, RP11-515E23.1, SLC7A14, CAMKK2, IYD, ATP5MC2P3, INSIG2, COG3, RP11-484L7.2, RP11-347C12.1, CTD-3006G17.2, ZG16, RABL2A, ZNF544, HAMP, MTND4P30, PGBD4, HRH4, RPSAP6, TRPV3, UBQLNL, RP11-548N1.1, INSL4, RP1-34L19.1, CCNT2P1,
MRPL53P1, MIR9-1HG, LRRC37A5P, RP11-137P24.5, SLC30A8, PLA2G4C, AC079199.2, EYS, RHNO1, HMGB1P8, MOGAT3, RCOR1, TNIP3, RFTN2, MTMR7, LCN15, APOH, HAUS6, BMPR1A, TMEM40, TUBG2, CD5, ZNF483, LPO, DNAJC5B,
RPL23AP89, DHX33, KLB, FBXO44, KRTCAP2, HSPA4L, PRKY, EIF1AXP1, PRELID3A, ODF2L, SH2D3A, ZDHHC13, KIF19, RPLP0P2, JADE3, SOWAHC, SAYSD1, C5AR2, DRAXIN, SPP2, CFAP221, ITIH5, GNB4, KSR2, SCNN1G,
RP4-701O16.5, RP11-820K3.3, RPL29P25, APPBP2, ATP6V0D2, AL354828.1, CA6, XDH, ZNF969P, ZC3H11B, RP11-382D8.5, LRRC36, USP9YP15, SLC28A2, RP11-290L7.5, RP11-361M10.4, CLDN4, RGS9, RP11-110F24.1, USHBP1, FUZ, RP11-529A4.16, UGT8, MLPH, DEFB135,
TTPA, PHC3, ZNF785, KCNE4, NPFFR1, SEPTIN4, FGD5P1, RP11-134C1.1, SLC25A16, FRMPD1, ZNF382, ANKRD36, TSPAN10, GUSBP2, GRHL1, GPLD1, PCDHB16, TTC23, IFNWP18, RP11-226E21.4, MED21, MYOG, RYR3, PXYLP1, RP11-98L5.5,
PRSS27, OPRK1, LRRC74BNL, DTWD2, FLT3LG, LIPE, MISO1, AC073143.1, KCTD19, DUXAP7, ADGRD1, MRPS17P1, CHRD, RIMS2, TCF23, TMEM182, ZNF19, ADAM20P2, RP11-326K13.2, PI4KAP2, HAUS6P1, RP11-500G9.1, RP11-15D14.1, CTD-2367A17.1, TTC22,
OR7A15P, BCO2, RP11-568G20.2, GUSBP3, OR5T2, CEACAM20, RP11-511B23.4, GRXCR1, MREG, RP11-231P20.2, HAP1, FGF5, OR14J1, PCDHGB8P, RP11-196G18.1, DEFB134, GABRG3, EI24P1, RNF207, SPATA31E2P, PLCD3, RP13-198D9.4, RP11-160C18.5, IQANK1, IFNA16,
ATP8B5P, SULT1C2, RP11-646I6.3, LINC03042, LRTOMT, CYP4B1, PLPP2, VTI1BP2, IGHVIII-44, TNRC18P3, VN1R46P, TNRC18P2, PIGR, IGFL4, RP5-961K14.2, OR6C76, OR8S1, KRT31, GDA, GGT6, USP9YP36, SCN3B, CATSPER3, KLC3, ARPIN,
PGF, LHFPL5, FFAR4, OPA3, RBM15B, SFTPB, RP11-93O14.1, HOXB13, LYPLAL1, RPS17P15, SRARP, CFAP74, LIPG, RP11-550A18.1, NOL3, SPAG16, FAM169BP, RP1-76C18.1, SSPOP, FAM231A, TRIM60P15, TACC2, GLYATL2, PRDM14, FITM2

Transcription factor: ZNF780B (zinc finger protein 780B)
